# Composition of Lipid Particles

Organism: Homo sapiens
Source: miEAA, miRPathDB WikiPathways mature

microRNAs (1):
hsa-miR-199a-5p
